mmu-miR-684
Mus musculus, RegNetwork

Targets (379):
A230051N06Rik, Acin1, Acsl4, Acta1, Acvr2a, Adam10, Adora2b, Adra1b, Aff4, Akr1c20, Aldh1l2, Amer1, Ank2, Ankhd1, Ankrd12, Ankrd28, Ankrd52, Atp1a1, Atp6v1g3, Atxn2, Avl9, B230219D22Rik, B3galt1, B4galt2, Bbs7,
BC049635, Bcat2, Bcl9, Bdnf, Birc6, Bmp7, Bnip3l, Btk, C77370, Cabcoco1, Cadm1, Calu, Capn12, Capn13, Cask, Cblb, Ccdc83, Ccnt2, Ccpg1, Ccz1, Cd93, Cdh2, Cdk4, Cds2, Celf1,
Celf4, Clasp2, Cldn7, Clock, Clvs2, Cnnm1, Cnnm4, Cnppd1, Cntn1, Col1a1, Cox7a2l, Crebrf, Creg2, Crisp2, Crot, Crtac1, Crtam, Csde1, Csnk1g1, Cspg5, Ctdspl2, Cxxc4, Dab2, Dag1, Dapp1,
Dcaf1, Dcaf12, Dcaf5, Dclk1, Dcx, Dedd2, Defb37, Desi2, Dgkg, Dicer1, Dmd, Dnmt3a, Dse, Dst, Dtl, Dyrk1a, Edem1, Efr3a, Egr3, Ehd1, Eif5b, Elavl4, Elfn2, Elovl3, Eml1,
En1, Epb41l1, Epb41l3, Epb41l5, Epha8, Erg, Ergic2, Etv1, Etv6, Fam149b, Fam167a, Fam168a, Fbxl19, Fbxo33, Fbxo42, Fbxo45, Fcamr, Fgfr2, Fggy, Filip1l, Fjx1, Flicr, Fmo2, Fndc5, Fosl2,
Foxn1, Foxn3, Frmd3, Fst, Fzd5, Gabpb2, Gm13629, Gm5458, Gm7334, Gm904, Gnao1, Gnaq, Gng10, Gng2, Golph3l, Gorasp2, Gpbp1l1, Gpd2, Gpm6b, Gpr3, Gria1, Grm8, Gss, Hdac9, Heatr5a,
Hipk1, Hlf, Hmgxb3, Hnrnpdl, Hnrnpul2, Hsd17b10, Hspa1l, Hspa2, Hspb8, Huwe1, Id2, Ide, Il21, Inmt, Irf2bpl, Ist1, Itga9, Jag2, Kat6a, Kcmf1, Kcnd2, Kcnd3, Kcnh2, Kdm1b, Kdm6b,
Kir3dl1, Klf4, Klhdc2, Klhl14, Klhl6, Klri2, Krt10, Larp1, Lhfpl1, Lhx2, Lhx6, Lingo1, Lrch3, Macf1, Mag, Map2k7, Map4k5, Marf1, Mbtd1, Mecp2, Megf11, Mid1, Mitf, Mmadhc, Mpc1,
Mre11a, Msi2, Mta3, Mtmr4, Myo18a, Myot, Myzap, Nck2, Nedd9, Nfia, Npas2, Npr2, Nrxn1, Nrxn2, Nrxn3, Nsd1, Nsd2, Ntrk2, Oaf, Ogn, Olfml3, Oma1, Omg, Osr1, Osr2,
Pak5, Papola, Paqr7, Pax3, Pcdh10, Pcdh12, Pck1, Pex7, Pfdn4, Pgrmc1, Pgrmc2, Phip, Pip4k2a, Pitpnc1, Pitx2, Plxdc2, Pola2, Polr2h, Pparg, Ppm1b, Ppp2r2d, Ppp2r5a, Ppp2r5e, Ppp4r3a, Ppp4r3b,
Pramel4, Prss59, Prtg, Psme3, Ptbp2, Ptdss1, Ptges3, Pth2r, Ptp4a2, Ptx3, Purg, Rab31, Rad54l2, Raet1d, Ralgps2, Rbbp6, Rbfox2, Rbms3, Rgp1, Rgs7bp, Rhbdl3, Rhobtb1, Rhov, Rnf121, Rnf130,
Rngtt, Rock1, Rorb, Rprd2, Rps6kb1, Rspo3, Rsrp1, Rtkn, Scaf11, Scart1, Sclt1, Scml4, Scn8a, Sec14l3, Sema5a, Sephs2, Septin11, Serf1, Sgms1, Sh2d1a, Slc16a2, Slc37a3, Slc5a3, Slco1a4, Smad2,
Smad5, Smarca1, Smg1, Smim33, Smpd3, Smyd3, Snrk, Snx7, Sorcs1, Sort1, Sos1, Spata9, Srsf6, Stag1, Stoml1, Tab3, Taok1, Tardbp, Tbr1, Tceal1, Tcf4, Tfap2b, Thrap3, Tia1, Tiam2,
Tigd4, Tlk2, Tmcc1, Tmeff2, Tmem178b, Tmem248, Tmem52, Tmem60, Tmpo, Tnfsf13, Tnks2, Tnr, Tnrc6b, Togaram1, Tomm40, Trip12, Trpc2, Ttc28, Ttc39b, Tut4, Tzmp1, Ubap1, Ube2e2, Ube2q1, Ubp1,
Ubxn7, Ugdh, Vim, Vopp1, Vtcn1, Vti1b, Wdr45, Wdr47, Ythdc1, Ywhaq, Zbtb18, Zbtb34, Zcchc13, Zcchc2, Zeb2, Zeb2os, Zfand6, Zfhx3, Zfp36l1, Zfp385a, Zfp503, Zfp638, Zfp654, Zfp704, Zfp879,
Zfp91, Zmym2, Zmym4, Zmynd15
